Organism: Homo sapiens
Source: Enrichr library Descartes Cell Types and Tissue 2021
Set type: marker genes of a cell type
Resource: https://descartes.brotmanbaty.org/bbi/human-gene-expression-during-development/

Genes (179):
POMK, TLR2, C1QC, DNAI3, HLA-DRB1, HK2, FLT3, NFAM1, CLEC7A, NPIPB11, GCSAML-AS1, SPINT1, SIRPB2, MRC1, CASP1, CST3, MARCO, AGR2, TRPM2, UNC93B1, PAQR5, PLB1, CYP3A7, MERTK, NCF2,
LHCGR, TLR1, GNA15, FOLR2, LY75, RENBP, KCNE1, EAF2, NOXA1, RTN1, CPEB2-DT, ZEB2-AS1, VSIG4, MIR5094, MKNK1, AANAT, FAM20A, UBOX5-AS1, HTRA4, PPM1N, ST18, CELF3, NEFH, DNASE1L3, RAB25,
CYTIP, FGL1, HLA-DQA1, CTSS, PLSCR2, HLA-DPB1, PLA2G7, S100A9, CD163, CSF2RA, HPGDS, RASGRP4, CD86, AIF1, HLA-DMA, HLA-DPA1, CSF1R, CABLES1, CD200R1, CD163L1, GLT1D1, GPBAR1, PRORSD1P, KCNG2, LHFPL7,
MS4A7, KYNU, BLNK, HRH1, MS4A6A, FGD2, CIITA, ZNF710, CRYBB1, TLR6, CCDC170, LILRB5, SLC11A1, CD14, FCN1, NXNL2, TEC, P2RY13, ATP8B4, HLA-DRB6, MCOLN2, JAML, CYTH4, MAP1LC3B2, PIPOX,
METTL27, ZFP41, SIGLEC1, CMKLR1, TRIM34, HLA-DRA, RGL1, IL18, PDCD1LG2, MIR155HG, TAFA4, C2, KCNN4, ASPHD2, NAPSB, ARHGAP22, ENHO, LACC1, TBPL2, C9, IRF5, HCK, RPL21P10, KCNQ2, SLC23A1,
CYBB, CD209, SLC68A1, LINC00278, H2BC15, CHN2, ITGAM, NLRC4, MS4A4E, HMOX1, NCF4, GLIPR1, AGBL2, IGSF6, ADAP2, RBM47, CD1C, SPP1, CR1, RBPJ, SPI1, WWP1, FMN1, LY86, LGALS2,
SIGLEC11, CD83, DLGAP3, HTR7, ADGRE2, LINC00671, PIP5KL1, IL10RA, C1QA, ZNG1C, KLF7-IT1, DRICH1, SEMA4A, P2RY6, CD74, IRF8, PRELID3A, C3AR1, MS4A4A, CLIC3, RXFP1, HLA-DQB1, GRAMD1B, SMIM35, CFP,
LYZ, SLC7A8, MNDA, PLD4

Gene set: Myeloid cells in Muscle
